Set: STIM2
Species: Homo sapiens
Database: Enrichr library BioPlex 2017
Set type: proteins that physically interact with the named protein or belong to its complex
Resource: http://bioplex.hms.harvard.edu/

Genes (13):
- SUMF1 (sulfatase modifying factor 1)
- PRKAA2 (protein kinase AMP-activated catalytic subunit alpha 2)
- STIM1 (stromal interaction molecule 1)
- CISD2 (CDGSH iron sulfur domain 2)
- HMOX1 (heme oxygenase 1)
- PRKAB2 (protein kinase AMP-activated non-catalytic subunit beta 2)
- BRINP3 (BMP/retinoic acid inducible neural specific 3)
- TMLHE (trimethyllysine hydroxylase, epsilon)
- PRKAA1 (protein kinase AMP-activated catalytic subunit alpha 1)
- PRKAG2 (protein kinase AMP-activated non-catalytic subunit gamma 2)
- PRKAG1 (protein kinase AMP-activated non-catalytic subunit gamma 1)
- PRKAB1 (protein kinase AMP-activated non-catalytic subunit beta 1)
- MSRB3 (methionine sulfoxide reductase B3)
